Organism: Homo sapiens
Source: ChEA3 tissue library, skin
Content: genes co-expressed with the factor in samples of this tissue

Co-expressed genes (300):
GAN TPRG1 NEBL ARAP2 DSG1 ARL5A FAM135A TIAM1 MAP3K1 PPM1L AFF1 EXPH5 BCL11B DLG2 ATAD2B CLEC2A NIPAL1 FBXW7 MPP7 TET3 ABLIM1 ENDOU PCF11 AADACL2 AFTPH
KLF8 HAL KMT2E SLC15A1 DSC3 BCL11A RETREG1 TTC39B MAF CLCN3 PLEKHA1 P2RY14 TANC1 PTGER3 CTNNBIP1 RMND5A ATP7A NAB1 ELOVL7 HIPK1 DOCK9 TNFRSF19 CD1A CPEB2 SH3BP2
NFIB SLC16A10 SMARCA2 MPZL3 PERP EPPK1 HIPK3 PDCD4 LONRF1 PCMTD1 TET2 ELMOD1 HOMER2 ZNRF2 HECA VPS36 CLIP1 JMY RELCH BPIFC HLF SLC9C1 BRWD3 P2RY1 MUC15
ITM2B RAPGEF4 TAF1 NMNAT3 PIK3C2B AC025335.1 PIK3C2G LRRC8B HOOK3 OTUD7A FGFR2 KRT77 HYCC2 EPS15 TMEM65 ZC3H6 ETV3 LY75 ZNF273 AXIN2 ZBTB43 PDZD2 CD1E GRIP1 LRATD1
FAM13C MFSD6 L3MBTL4 GRHL2 SLC28A3 RAB3D ZC3H11A ID4 RAB11A CLPX RNF149 N4BP2L1 SIAH1 SPTLC3 MBTD1 POF1B SCEL ELOVL4 UBE4B UBN2 ADTRP NCOA2 SPOPL MARCHF1 LRRC1
FOXN3 SH3RF2 KIF21A YPEL2 PPP4R3A IL20RA CPEB3 FHIP1A MAP3K2 TULP4 GJA1 MAP4K5 BTC SLC19A2 TFAP2C DAAM1 KLF3 SLC22A3 MKRN1 MYB RP11-255H23.2 TC2N GSDMA ITPRID2 GCH1
YTHDC1 GLTP EGLN1 ANGPTL5 OXR1 BMP7 EMP2 HEATR5B FEM1B CNOT6L YTHDC2 NFIA CNTNAP3B IL33 AQP3 CACNB4 SPRY1 GATM EMB SELENOP CD9 CA13 LRIG2 CCSER2 PROM2
PLEKHF2 IDE GCSAM PGAP1 PPP1R2 SASH1 CLINT1 PANK1 PALMD RAB14 TMEM106B ANKRD46 RAB6A STK24 CUL3 ZNF431 ARID1B ATF7IP ZNF91 ATG2B TMEM168 EXOC6B PPM1B KLRF2 NECTIN4
GLCCI1 MREG CLDN8 SRD5A1 NCCRP1 RABGAP1L ZC2HC1A PPP1R14C CHP2 PLEKHG1 RP11-504P24.3 FBXO45 OTUD1 LGALSL LDLRAD3 HOPX NPY1R C11orf71 GATA3 C5orf46 HOOK1 H3-3A IPMK CNTNAP3 RAB10
PRRG4 ARHGEF35 SERPINB13 RP11-569G9.7 ZBTB18 SH3D19 OSBPL8 PLA2G4D MAFB SDR42E1 XG DSC1 BCL6 KLF5 PREPL REST CMAHP FOSL2 ESYT3 MYO6 MRTFB DAPL1 CCL14 EGR3 SRRM1
CPEB4 BAZ2B CLEC5A SLC49A4 DEFB1 TUFT1 EEF1DP3 RAB11FIP1 CHPT1 CDC42SE2 TTC22 ANO1 FOXO1 SHTN1 MBNL2 CSF2RB FCER1A ARHGAP12 FBXO3 KIF13A SLC44A1 ZDHHC21 ZNF711 PROS1 TRIM33
PNRC1 SOX6 XK POLR2M GALNT1 GIPC2 DDI2 ARFGEF1 APPL1 MAL2 GLB1L3 GGTA1P EIF4E3 UVSSA KDM7A CDC37L1 LSM14A EGLN3 DSP ANKRD12 CXADR CH507-9B2.9 PPARGC1A NDFIP2 SMPDL3A

Transcription factor: RORA (RAR related orphan receptor A)
